Gene list: mitochondrial protein processing
Species: Homo sapiens
Database: Harmonizome dataset GO Biological Process Annotations 2023
Description: The peptide cleavage of mitochondrial proteins, including cleavage contributing to their import. (Gene Ontology, GO_0034982)
Link: http://amigo.geneontology.org/amigo/term/GO_0034982
Set type: biological process
Association: gene-biological process associations from curated gene annotations
Measurement: association by literature curation

Genes (11):
IMMP1L, AFG3L2, SPG7, OMA1, ATP23, PMPCB, PMPCA, IMMP2L, STOML2, YME1L1, MIPEP
